Compound: SUNEPITRON
Species: Homo sapiens
Database: Probes & Drugs

Targets (4):
- ADRA1A (adrenoceptor alpha 1A): cellular pActivity 7.46
- ADRA1B (adrenoceptor alpha 1B): cellular pActivity 7.46
- ADRA1D (adrenoceptor alpha 1D): cellular pActivity 7.46
- HTR1A (5-hydroxytryptamine receptor 1A): inhibitor; cellular pActivity 7.04
